GAD Gene-Disease Associations
Organism: Homo sapiens
Source: Harmonizome
Gene-disease associations curated from genetic association studies

## breast neoplasms; hematologic neoplasms; hemochromatosis; hepatic veno-occlusive disease; mammary neoplasms
disease cluster belonging to disease group cancer (Genetic Association Database)
Genes: HFE

## papillomavirus infections; skin neoplasms; sunburn; tumor virus infections
disease cluster belonging to disease group cancer (Genetic Association Database)
Genes: TP53

## multiple organ failure; sepsis; shock, septic; wounds and injuries
disease cluster belonging to disease group immune (Genetic Association Database)
Genes: MT-ND1

## alzheimer disease; alzheimer's disease; cerebrovascular disorders; dementia, vascular
disease cluster belonging to disease group neurological (Genetic Association Database)
Genes: APOE

## neoplasms; thrombosis
disease cluster belonging to disease group cancer (Genetic Association Database)
Genes: DHFR, F5, MTHFR

## arterial occlusive diseases; diabetes complications; myocardial infarction; peripheral arterial disease; peripheral arterial diseases
disease cluster belonging to disease group cardiovascular (Genetic Association Database)
Genes: ICAM1, SELE

## melanoma; neoplasms, second primary
disease cluster belonging to disease group cancer (Genetic Association Database)
Genes: CDK4, CDKN2A

## endometrial neoplasms; neoplasm invasiveness
disease cluster belonging to disease group cancer (Genetic Association Database)
Genes: ESR1

## resistance to thyroid hormone
disease cluster belonging to disease group other (Genetic Association Database)
Genes: THRB

## body weight; diabetes mellitus type ii; diabetes mellitus, type 2; insulin resistance
disease cluster belonging to disease group metabolic (Genetic Association Database)
Genes: LMNA

## diminished debrisoquine hydroxylase activity
disease cluster belonging to disease group other (Genetic Association Database)
Genes: CYP2D6

## atherosclerosis, coronary; stroke; adiponectin
disease cluster belonging to disease group cardiovascular (Genetic Association Database)
Genes: ADIPOQ

## arthritis, reactive; spondylitis, ankylosing
disease cluster belonging to disease group immune (Genetic Association Database)
Genes: HLA-B

## colorectal cancer; colorectal polyps
disease cluster belonging to disease group cancer (Genetic Association Database)
Genes: ERCC2, ERCC5, MGMT

## arthritis, rheumatoid; polymyalgia rheumatica; rheumatoid arthritis
disease cluster belonging to disease group immune (Genetic Association Database)
Genes: HLA-DRB1

## lupus erythematosus; nephritis, lupus
disease cluster belonging to disease group immune (Genetic Association Database)
Genes: FCGR3A

## gastritis; helicobacter infections; stomach ulcer; stomach; ulcer
disease cluster belonging to disease group infection (Genetic Association Database)
Genes: CXCL8, IL1B

## glycogen storage disease type i
A glycogen storage disease that has_material_basis_in deficiency of the glucose-6-phosphatase enzyme which impairs the ability of the liver to produce free glucose from glycogen and from gluconeogenesis and is characterized by accumulation of glycogen and fat in the liver and kidneys, resulting in hepatomegaly and renomegaly. (Human Disease Ontology, DOID_2749)
Genes: G6PC1

## arthritis; cholelithiasis; colitis; crohn disease; crohn's disease; erythema nodosum
disease cluster belonging to disease group immune (Genetic Association Database)
Genes: NOD2

## fatty liver; hemochromatosis; liver cirrhosis
disease cluster belonging to disease group unknown (Genetic Association Database)
Genes: HFE

## dna damage; melanoma
disease cluster belonging to disease group other (Genetic Association Database)
Genes: GSTM1, RAD23A

## blood platelet disorders; thrombophilia
disease cluster belonging to disease group unknown (Genetic Association Database)
Genes: F2, F5, MTHFR

## alpha(1) antitrypsin deficiency
A plasma protein metabolism disease that has_material_basis_in defective production of the protease inhibitor alpha 1-antitrypsin (A1AT), leading to decreased A1AT activity in the blood and lungs, and deposition of excessive abnormal A1AT protein in liver cells. (Human Disease Ontology, DOID_13372)
Genes: SERPINA1

## vitiligo susceptibility
disease cluster belonging to disease group other (Genetic Association Database)
Genes: CAT

## acute coronary syndrome; atrial fibrillation; hemorrhage
disease cluster belonging to disease group cardiovascular (Genetic Association Database)
Genes: CYP2C19

## fatigue syndrome, chronic; fatigue syndrome; postviral; persian gulf syndrome
disease cluster belonging to disease group unknown (Genetic Association Database)
Genes: ACE

## lung squamous cell carcinoma
A non-small cell lung carcinoma that has_material_basis_in the squamous cell. (Human Disease Ontology, DOID_3907)
Genes: MPO

## myocardial injury
disease cluster belonging to disease group cardiovascular (Genetic Association Database)
Genes: ITGA2B

## carotid artery diseases; hypertension
disease cluster belonging to disease group cardiovascular (Genetic Association Database)
Genes: ACE, AGT, APOE

## alcoholic intoxication; wounds and injuries
disease cluster belonging to disease group chemdependency (Genetic Association Database)
Genes: ADH1B, ALDH2

